# positive regulation of division septum assembly

Organism: Saccharomyces cerevisiae S288C
Source: Gene Ontology annotations
Aspect: biological process
Evidence codes: IGI genetic interaction

Any process that increases the frequency, rate or extent of division septum formation. division septum formation is the assembly and arrangement of a septum that spans the plasma membrane interface between progeny cells following cytokinesis.

Genes annotated directly (3):
- KSS1 (mitogen-activated serine/threonine-protein kinase KSS1): involved in, IGI with RIM101, SLT2 PMID:27400980; IGI with SLT2 PMID:27400980
- RIM101 (alkaline-responsive transcriptional regulator RIM101): involved in, IGI with SLT2 PMID:19633265
- SLT2 (mitogen-activated serine/threonine-protein kinase SLT2): involved in, IGI with RIM101 PMID:19633265; IGI with KSS1 PMID:27400980

Further genes annotated to more specific terms (1):
TEM1

Identifier: GO:0010973
Synonyms: positive regulation of division septum formation; positive regulation of division septum formation involved in cell cycle cytokinesis; upregulation of mitotic division septum assembly
Parent terms: is a regulation of division septum assembly; is a positive regulation of cell septum assembly
Regulates: positively regulates division septum assembly
Child terms with annotated genes: positive regulation of mitotic division septum assembly (1)
